Transcription factor: NFATC4 (nuclear factor of activated T cells 4)
Species: Homo sapiens
Database: ChEA3 tissue library, liver
Content: genes co-expressed with the factor in samples of this tissue

Co-expressed genes (300):
PLEKHG5 EFS COL5A1 MXRA8 ADAMTS6 IRX2-DT BMP1 ADAMTS2 MFAP2 MNMIP1 COL16A1 MXRA7 TGFBI MARVELD1 RECK CERCAM PPFIA4 PIAS3 WNT5A PDGFB GPR173 FBLIM1 NRCAM TCEAL3 SPARC
COL3A1 IRX2 EFEMP2 LAYN DTX3 CCNG2 EVA1B SLC39A13 ZBTB4 PAM CRISPLD2 RP11-339B21.8 DLG4 LAMB1 TIMP3 ZNF532 FCHSD1 CSNK1E SNAI2 B3GNT9 P3H3 ARAP3 CHST14 JCAD RBMS2
NOTCH3 ARMCX2 FAP PTK7 TEAD3 TMTC2 MAML2 TBX18 EMP1 MEIS3 SAMTOR TPBG COL7A1 PHETA2 SPEG THBS1 COL1A2 C8orf58 TMEM43 NYNRIN TMEM132A CACNB1 TPM4 SEMA4C S1PR3
HDAC7 FKBP9 FBN1 OVCH2 TANC2 GRHL2 CFAP96 NTF4 CCN1 ASAP2 MINAR1 JPH2 CPXM2 UCN2 CTB-60B18.22 PROM2 RPL29P19 FUT8 ZNF827 NAV1 ATP2B4 PLOD1 SYDE1 CORO6 CCDC80
TMEM119 SMTN RCN3 SYNGAP1 ST6GALNAC3 DGKA LHFPL6 PTGES GNB3 OR7C1 FN1 NLGN2 CDON PDLIM4 THBS3 RBFOX2 HTRA3 POFUT4 FMNL3 SRGAP2 CACNA2D3 GARIN5B SLITRK6 GPX8 SMG6
WWC3 WDR86 ITGA5 SH3PXD2B DACT1 SEMA5A CFAP300 OR2T10 TRIP10 DNAJC18 MB21D2 RGL2 DCN ZNF436 SLC9A1 ZNF395 P4HA2 GYS1 ANXA1 GPC4 CD248 VTCN1 CCN4 IFT140 HSPG2
TENT5B KRT223P RPSAP52 SRPX2 DOCK6 ARHGEF19 VLDLR CDH13 EPN2 NOG CPT1C SULF1 BNIPL SHROOM4 TBKBP1 PPP1R14C GPR161 CDC42EP5 RERE RNF145 TCEAL4 CNPY4 MXRA5 PXN CACNB3
TGFB1I1 STC1 SLC9A5 ABI3BP SPOCK1 ITGAV SRGAP2C FKBP10 PRRX1 STXBP6 YEATS2 ARHGAP31 KDM5B SEMA3F COL6A2 CAMSAP2 DSC3 P4HA3 GGTLC4P TWIST1 CASQ1 PTGS2 MOXD1 KLK3 HSPB2
RAB11FIP5 CLIP3 MFAP5 CDH11 MMP14 ANXA8 HOMER3 ASAP3 SEMA3C RHOQ ADAMTS7 PFN2 PCDHGA11 SSTR4 METRNL GBA1LP ARHGEF17 FBXL7 PFKFB4 MPZL1 PTPN14 TMEM184B C5orf46 AMPD3 MMP2
PRR15 SLC2A1 TRPC1 SPACA6 PPP1R18 MMS19 RP11-155G14.5 TRIM46 THBS2 ALCAM TIPE3 TMEM165 PRX PKP1 SLC27A6 SERTAD4 BGN AC087650.1 POSTN KCTD16 PORCN CGB7 NIBAN2 PHLDB1 FBXO32
CD59 PLEKHG4B NREP POU3F1 XYLT1 ATP10D P3H1 P2RX2 AKT3 GFPT2 PCDHGA12 POLR2MP1 SGSM2 PYGO1 CHI3L2 GJA5 CCDC89 CTF1 SCARF2 HILPDA H2BW2 LZTS2 AHNAK2 RAB23 CUEDC1
DOCK9 SCUBE3 RUNX1 NACAD DNASE1L1 COL6A3 GABRP NYAP1 DLGAP4 FBLN2 P3H4 AC004870.5 CHD3 BBS2 PHF21A YBX3 KCTD1 FBLN7 MPRIP ZNF251 GAS1 KCNK12 RP11-382A20.3 OR2T5 VGLL3
